Organism: Mus musculus
Source: DoRothEA
Confidence scale: A (highest, curated) to E (lowest, predicted from motifs or co-expression)

Confidence C, positive mode of regulation (49):
Akt2, Ankrd11, Arid5b, Atf7ip2, Clec16a, Cmbl, Cttn, Dixdc1, Dnajb6, Dpp9, Fdft1, Foxk1, Gatad2a, Hnrnpf, Itpr1, Kdm6b, Ldlr, Marchf3, Mark2, Med15, Mgrn1, Mnt, Mthfr, Nedd4l, Nsun4,
Osbpl9, Pcbp1, Phf12, Pi4ka, Picalm, Por, Ptp4a2, Sema4b, Smurf1, Snap23, St7, Stat3, Tle3, Tlk1, Trappc10, Tsc22d2, Txnip, Ube2d3, Usp42, Vps13d, Wee1, Xpo7, Xxylt1, Zbtb35

Transcription factor: Foxk2 (forkhead box K2)
